Organism: Danio rerio
Source: FishEnrichr library GO Biological Process GeneRIF Predicted zscore
Set type: genes predicted for the term from their co-expression with genes already linked to it

Genes (99):
- abcc6a (ATP binding cassette subfamily C member 6a)
- adgra2 (adhesion G protein-coupled receptor A2)
- amotl2a (angiomotin like 2a)
- aqp8a.1 (aquaporin 8a, tandem duplicate 1)
- bag3 (BAG cochaperone 3)
- bmp10 (bone morphogenetic protein 10)
- bmp2b (bone morphogenetic protein 2b)
- bmp4 (bone morphogenetic protein 4)
- cav1 (caveolin 1)
- cavin1b (caveolae associated protein 1b)
- ccdc80 (coiled-coil domain containing 80)
- cdh5 (cadherin 5)
- col12a1a (collagen, type XII, alpha 1a)
- col12a1b (collagen, type XII, alpha 1b)
- col1a1b (collagen, type I, alpha 1b)
- creb3l2 (cAMP responsive element binding protein 3 like 2)
- cxcl18b (chemokine (C-X-C motif) ligand 18b)
- cyp26b1 (cytochrome P450 family 26 subfamily B member 1)
- ddit3 (DNA damage inducible transcript 3)
- dpt (dermatopontin)
- dusp6 (dual specificity phosphatase 6)
- dysf (dysferlin, limb girdle muscular dystrophy 2B (autosomal recessive))
- egr1 (early growth response 1)
- ehd1b (EH domain containing 1b)
- eng (endoglin)
- erbb2 (erb-b2 receptor tyrosine kinase 2)
- fermt2 (FERM domain containing kindlin 2)
- flt1 (fms related receptor tyrosine kinase 1)
- fn1b (fibronectin 1b)
- fosab (Fos proto-oncogene, AP-1 transcription factor subunit b)
- fosl2 (FOS like 2, AP-1 transcription factor subunit)
- foxc1a (forkhead box C1a)
- foxc1b (forkhead box C1b)
- foxo1a (forkhead box O1 a)
- fzd7a (frizzled class receptor 7a)
- gata5 (GATA binding protein 5)
- gna12a (G protein subunit alpha 12a)
- heg1 (heart development protein with EGF like domains 1)
- her7 (hairy and enhancer of split related-7)
- hspg2 (heparan sulfate proteoglycan 2)
- id1 (inhibitor of DNA binding 1, HLH protein)
- igf2b (insulin like growth factor 2b)
- il4r.1 (interleukin 4 receptor, tandem duplicate 1)
- il6st (interleukin 6 cytokine family signal transduce)
- inhbaa (inhibin subunit beta Aa)
- ism1 (isthmin 1)
- itga5 (integrin subunit alpha 5)
- itgb1a (integrin subunit beta 1a)
- jdp2b (Jun dimerization protein 2b)
- jun (Jun proto-oncogene, AP-1 transcription factor subunit)
- kank3 (KN motif and ankyrin repeat domains 3)
- kdm6ba (lysine demethylase 6Ba)
- kdr (kinase insert domain receptor (a type III receptor tyrosine kinase))
- klf4 (KLF transcription factor 4)
- klf6a (KLF transcription factor 6a)
- krt8 (keratin 8)
- loxl3b (lysyl oxidase like 3b)
- ltbp3 (latent transforming growth factor beta binding protein 3)
- macf1a (microtubule actin crosslinking factor 1a)
- mmp14a (matrix metallopeptidase 14a (membrane-inserted))
- mmp15a (matrix metallopeptidase 15a)
- mmp2 (matrix metallopeptidase 2)
- msna (moesin a)
- mych (myelocytomatosis oncogene homolog)
- myh10 (myosin, heavy chain 10, non-muscle)
- myo1cb (myosin Ic, paralog b)
- myo1ea (myosin IEa)
- net1 (neuroepithelial cell transforming 1)
- notch1b (notch receptor 1b)
- pdgfrb (platelet-derived growth factor receptor, beta polypeptide)
- pdlim7 (PDZ and LIM domain 7)
- piezo1 (piezo type mechanosensitive ion channel component 1 (Er blood group))
- pkd2 (polycystic kidney disease 2)
- plod1a (procollagen-lysine, 2-oxoglutarate 5-dioxygenase 1a)
- ppp2r3a (protein phosphatase 2, regulatory subunit B'', alpha)
- prdm5 (PR domain containing 5)
- ptges (prostaglandin E synthase)
- ptgs2a (prostaglandin-endoperoxide synthase 2a)
- quob (quattro b)
- rasl11b (RAS-like, family 11, member B)
- rhoua (ras homolog family member Ua)
- rock2a (rho-associated, coiled-coil containing protein kinase 2a)
- sdc2 (syndecan 2)
- sdc4 (syndecan 4)
- serpine1 (serpin peptidase inhibitor, clade E (nexin, plasminogen activator inhibitor type 1), member 1)
- socs3a (suppressor of cytokine signaling 3a)
- sparc (secreted protein, acidic, cysteine-rich (osteonectin))
- spry4 (sprouty homolog 4 (Drosophila))
- stat3 (signal transducer and activator of transcription 3 (acute-phase response factor))
- tcf21 (transcription factor 21)
- tgfb3 (transforming growth factor, beta 3)
- tnfrsf1a (tumor necrosis factor receptor superfamily, member 1a)
- tpm4a (tropomyosin 4a)
- trpv4 (transient receptor potential cation channel, subfamily V, member 4)
- vclb (vinculin b)
- vegfaa (vascular endothelial growth factor Aa)
- wls (Wnt ligand secretion mediator)
- wt1b (WT1 transcription factor b)
- yap1 (Yes1 associated transcriptional regulator)

Gene list: notochord cell differentiation (GO:0060034)
